Relations of Homo sapiens DBH in curated interaction databases, through Pathway Commons

DBH interacts with ALDH1A1 (IntAct) [PMID 32814053]; AP2B1 (IntAct) [PMID 32814053]; APP (IntAct) [PMID 30664241]; ATP7A (IntAct) [PMID 26199316]; BRK1 (IntAct) [PMID 32814053]; CLN3 (BioGRID) [PMID 23464991]; CLN5 (BioGRID) [PMID 23464991]; COPS3 (IntAct) [PMID 32814053]; H3C13 (IntAct) [PMID 32814053]; H3C14 (IntAct) [PMID 32814053]; H3C15 (IntAct) [PMID 32814053]; HNRNPK (IntAct) [PMID 32814053]; ITSN1 (IntAct) [PMID 16874303]; KLHL20 (IntAct) [PMID 32814053]; KLK6 (IntAct) [PMID 32814053]; KRT19 (IntAct) [PMID 32814053]; LEMD3 (BioGRID) [PMID 33961781]; LPIN1 (IntAct) [PMID 32814053]; NBPF19 (BioGRID) [PMID 32296183]; NOTCH2NLA (BioGRID) [PMID 32296183]; NOTCH2NLC (IntAct) [PMID 32296183]; NTRK1 (BioGRID) [PMID 25921289]; OTUD7B (IntAct) [PMID 32814053]; PIK3R1 (IntAct) [PMID 32814053]; PPT1 (BioGRID) [PMID 25865307, 26217791].
DBH interacts with PRADC1 (HPRD) [PMID 15498570]; RNF112 (IntAct) [PMID 32814053]; RNF183 (IntAct) [PMID 32814053]; RPL23 (BioGRID) [PMID 33961781]; SAMD3 (IntAct) [PMID 32814053]; SKIC8 (IntAct) [PMID 32814053]; SPATA2L (IntAct) [PMID 32814053]; TRIM69 (IntAct) [PMID 32814053].